# NRIP1 (nuclear receptor interacting protein 1)

Organism: Homo sapiens
Source: TFLink, small-scale evidence

Targets (1):
- SLC7A1 (solute carrier family 7 member 1): chromatin immunoprecipitation assay, inferred by curator [ReMap, TRRUST]; PMID 29126285, 29087512, 17056252
